Organism: Homo sapiens
Source: Harmonizome dataset Reactome Pathways 2024
Set type: pathway
Association: protein-pathway associations from curated pathways
Measurement: association by literature curation

Genes (15):
PPP2R1B CSNK1A1 PPP2R5C PPP2CA AMER1 GSK3B CTNNB1 APC PPP2CB PPP2R1A PPP2R5E PPP2R5B AXIN1 PPP2R5A PPP2R5D

Set: CTNNB1 T41 mutants aren't phosphorylated
Link: https://reactome.org/PathwayBrowser/#/R-HSA-5358752
